Organism: Caenorhabditis elegans
Source: Alliance of Genome Resources disease annotations
Evidence codes: IEA electronic annotation

Associated genes (5):
- act-1 (Actin-1): implicated via orthology, IEA based on Act88F (Dme)
- act-2 (Actin-2): implicated via orthology, IEA based on Act88F (Dme)
- act-4 (Actin;Actin-4): implicated via orthology, IEA based on Act88F (Dme)
- hlh-1 (Myoblast determination protein 1 homolog): implicated via orthology, IEA based on MYF6 (Hsa)
- mtm-1 (Phosphatidylinositol-3,5-bisphosphate 3-phosphatase mtm-1): implicated via orthology, IEA based on MTM1 (Hsa)

Further genes annotated to more specific terms (30):
- hsp-12.3 (SHSP domain-containing protein)
- unc-89 (Muscle M-line assembly protein unc-89)
- mtm-6 (Phosphatidylinositol-3,5-bisphosphate 3-phosphatase MTMR6;phosphatidylinositol-3,5-bisphosphate 3-phosphatase)
- hsp-12.1 (SHSP domain-containing protein)
- mlc-2 (Myosin regulatory light chain 2)
- fln-1 (Calponin-homology (CH) domain-containing protein;FiLamiN (actin binding protein) homolog)
- mtm-9 (Myotubularin-related protein 9)
- mlc-1 (Myosin regulatory light chain 1)
- amph-1 (Amphiphysin)
- hsp-17 (SHSP domain-containing protein)
- ifa-1 (Intermediate filament protein A;Intermediate filament protein ifa-1)
- C26D10.3 (Pyridine nucleotide-disulfide oxidoreductase domain-containing protein 1)
- F56C11.3 (Sulfhydryl oxidase)
- unc-68 (Ryanodine receptor)
- mua-6 (Intermediate filament protein ifa-2)
- unc-22 (Twitchin;non-specific serine/threonine protein kinase)
- cav-1 (Caveolin;Caveolin-1)
- hsp-25 (SHSP domain-containing protein)
- dyn-1 (Dynamin)
- unc-45 (UNC-45/Cro1/She4 central domain-containing protein)
- ltd-1 (Lim and transglutaminase domain protein ltd-1)
- alp-1 (LIM zinc-binding domain-containing protein;PDZ and LIM domain protein Zasp)
- zak-1 (Mitogen-activated protein kinase kinase kinase zak-1)
- ZK1128.7 (SHSP domain-containing protein)
- hsp-12.2 (Heat shock protein Hsp-12.2)
- ifb-2 (Intermediate filament protein ifb-2)
- viln-1 (HP domain-containing protein)
- igdb-2 (Ig-like and fibronectin type-III domain-containing protein 2)
- hsp-12.6 (SHSP domain-containing protein)
- ifa-3 (Intermediate filament protein ifa-3)

Disease: congenital structural myopathy
A myopathy that is characterized by hypotonia, muscle weakness, and delayed development of motor skills.
Identifier: DOID:422
Synonyms: congenital fiber type disproportion myopathy; congenital non progressive myopathies; congenital non-progressive myopathy; congenital structural myopathies
Parent terms: is a physical disorder; is a congenital myopathy; is a Developmental Disease
Child terms with annotated genes: myofibrillar myopathy (21); congenital myopathy 1B (1); distal myopathy Tateyama type (1); autosomal recessive centronuclear myopathy (4); centronuclear myopathy 2 (1); centronuclear myopathy 1 (1); centronuclear myopathy X-linked (3); centronuclear myopathy (8)
